Organism: Mus musculus
Source: MSigDB 2026.2.Mm, Mammalian Phenotype Ontology

Members (117):
- 2310011J03Rik (RIKEN cDNA 2310011J03 gene)
- 2700049A03Rik (RIKEN cDNA 2700049A03 gene)
- Actr8 (ARP8 actin-related protein 8)
- Amn (amnionless)
- Ap2s1 (adaptor-related protein complex 2, sigma 1 subunit)
- Apc (APC, WNT signaling pathway regulator)
- Atmin (ATM interactor)
- B4gat1 (beta-1,4-glucuronyltransferase 1)
- B9d1 (B9 protein domain 1)
- Bcs1l (BCS1 homolog, ubiquinol-cytochrome c reductase complex chaperone)
- Bicc1 (BicC family RNA binding protein 1)
- Bmp4 (bone morphogenetic protein 4)
- Borcs6 (BLOC-1 related complex subunit 6)
- C2cd3 (C2 calcium-dependent domain containing 3)
- Casc3 (exon junction complex subunit)
- Cc2d2a (coiled-coil and C2 domain containing 2A)
- Ccdc40 (coiled-coil domain containing 40)
- Ccdc59 (coiled-coil domain containing 59)
- Cenpo (centromere protein O)
- Cep20 (centrosomal protein 20)
- Cimap3 (ciliary microtubule associated protein 3)
- Clpx (caseinolytic mitochondrial matrix peptidase chaperone subunit)
- Cluap1
- Clxn (calaxin)
- Cpap (centrosome assembly and centriole elongation protein)
- Ddx59 (DEAD box helicase 59)
- Dll1 (delta like canonical Notch ligand 1)
- Dnaaf2 (dynein, axonemal assembly factor 2)
- Dnah11 (dynein, axonemal, heavy chain 11)
- Dolk (dolichol kinase)
- Dync2h1 (dynein cytoplasmic 2 heavy chain 1)
- Dync2li1 (dynein cytoplasmic 2 light intermediate chain 1)
- Dynll1 (dynein light chain LC8-type 1)
- Eipr1 (EARP complex and GARP complex interacting protein 1)
- Elof1 (ELF1 homolog, elongation factor 1)
- Eomes (eomesodermin)
- Fastkd5 (FAST kinase domains 5)
- Fgf8 (fibroblast growth factor 8)
- Foxa2 (forkhead box A2)
- Foxh1 (forkhead box H1)
- Foxj1 (forkhead box J1)
- Glrx3 (glutaredoxin 3)
- Hars2 (histidyl-tRNA synthetase 2)
- Hlcs (holocarboxylase synthetase (biotin- [propriony-Coenzyme A-carboxylase (ATP-hydrolysing)] ligase))
- Htt (huntingtin)
- Ift122 (intraflagellar transport 122)
- Ift172 (intraflagellar transport 172)
- Ift46 (intraflagellar transport 46)
- Ift56 (intraflagellar transport 56)
- Ift57 (intraflagellar transport 57)
- Ift88 (intraflagellar transport 88)
- Intu (inturned planar cell polarity protein)
- Invs (inversin)
- Ipo11 (importin 11)
- Isca1 (iron-sulfur cluster assembly 1)
- Kif3a (kinesin family member 3A)
- Kif3b (kinesin family member 3B)
- Lefty2 (left-right determination factor 2)
- Lhx1 (LIM homeobox protein 1)
- Lztfl1 (leucine zipper transcription factor-like 1)
- Mars2 (methionine-tRNA synthetase 2 (mitochondrial))
- Mbd4 (methyl-CpG binding domain protein 4)
- Mixl1 (Mix paired-like homeobox)
- Mks1 (MKS transition zone complex subunit 1)
- Mob4 (MOB family member 4, phocein)
- Mrpl22 (mitochondrial ribosomal protein L22)
- Mrpl3 (mitochondrial ribosomal protein L3)
- Mrpl44 (mitochondrial ribosomal protein L44)
- Mrps18c (mitochondrial ribosomal protein S18C)
- Mrps22 (mitochondrial ribosomal protein S22)
- Mtpap (mitochondrial poly(A) polymerase)
- Mtx2 (metaxin 2)
- Nars2 (asparaginyl-tRNA synthetase 2 (mitochondrial)(putative))
- Ndufa11 (NADH:ubiquinone oxidoreductase subunit A11)
- Ndufa9 (NADH:ubiquinone oxidoreductase subunit A9)
- Ndufs8 (NADH:ubiquinone oxidoreductase core subunit S8)
- Nodal (nodal growth differentiation factor)
- Noto (notochord homeobox)
- Nsd1 (nuclear receptor-binding SET-domain protein 1)
- Otx2 (orthodenticle homeobox 2)
- Pibf1 (progesterone immunomodulatory binding factor 1)
- Pierce1 (piercer of microtubule wall 1)
- Pkd2 (polycystin 2, transient receptor potential cation channel)
- Pkm (pyruvate kinase, muscle)
- Plpp3 (phospholipid phosphatase 3)
- Pofut2 (protein O-fucosyltransferase 2)
- Ppp1r35 (protein phosphatase 1, regulatory subunit 35)
- Rab11a (RAB11A, member RAS oncogene family)
- Rfx3 (regulatory factor X, 3 (influences HLA class II expression))
- Rps6ka6 (ribosomal protein S6 kinase A6)
- Sall4 (spalt like transcription factor 4)
- Sdhaf2 (succinate dehydrogenase complex assembly factor 2)
- Ska2 (spindle and kinetochore associated complex subunit 2)
- Smad2 (SMAD family member 2)
- Sptssa (serine palmitoyltransferase, small subunit A)
- Strn3 (striatin, calmodulin binding protein 3)
- Sufu (SUFU negative regulator of hedgehog signaling)
- T (brachyury, T-box transcription factor T)
- Taf13 (TATA-box binding protein associated factor 13)
- Tbx6 (T-box 6)
- Tctn1 (tectonic family member 1)
- Tctn2 (tectonic family member 2)
- Timm22 (translocase of inner mitochondrial membrane 22)
- Tmem67 (transmembrane protein 67)
- Tomm70a (translocase of outer mitochondrial membrane 70A)
- Tpk1 (thiamine pyrophosphokinase)
- Traf3ip1
- Trit1 (tRNA isopentenyltransferase 1)
- Ttbk2 (tau tubulin kinase 2)
- Ube2m (ubiquitin-conjugating enzyme E2M)
- Washc4 (WASH complex subunit 4)
- Wdr25 (WD repeat domain 25)
- Wdr35 (WD repeat domain 35)
- Wnt3 (WNT family member 3)
- Ylpm1 (YLP motif containing 1)
- Zic2 (zinc finger protein of the cerebellum 2)
- Zic3 (zinc finger protein of the cerebellum 3)

Gene list: MP_ABNORMAL_PRIMITIVE_NODE_MORPHOLOGY
any structural anomaly of the regional thickening of cells at the rostral tip of the vertebrate primitive streak through which gastrulating cells migrate anteriorly to form tissues in the future head and neck; this region organizes the formation of the three embryonic layers and establishes the longitudinal axis and the polarity of the embryo
Exact source: MP:0004066
